Organism: Homo sapiens
Source: miEAA, miRTarBase mature

microRNAs (82):
hsa-let-7b-5p hsa-miR-106a-5p hsa-miR-106b-5p hsa-miR-122b-3p hsa-miR-127-5p hsa-miR-148a-5p hsa-miR-148b-5p hsa-miR-16-2-3p hsa-miR-17-5p hsa-miR-195-3p hsa-miR-203a-3p hsa-miR-205-3p hsa-miR-20a-5p hsa-miR-20b-5p hsa-miR-21-3p hsa-miR-2117 hsa-miR-29a-3p hsa-miR-29a-5p hsa-miR-29b-3p hsa-miR-29c-3p hsa-miR-302a-3p hsa-miR-302b-3p hsa-miR-302c-3p hsa-miR-302c-5p hsa-miR-302d-3p
hsa-miR-302e hsa-miR-3121-3p hsa-miR-3168 hsa-miR-3192-3p hsa-miR-34a-3p hsa-miR-3609 hsa-miR-3617-3p hsa-miR-3646 hsa-miR-372-3p hsa-miR-373-3p hsa-miR-3920 hsa-miR-3927-3p hsa-miR-3928-5p hsa-miR-3942-3p hsa-miR-4273 hsa-miR-4310 hsa-miR-4436b-3p hsa-miR-4632-5p hsa-miR-4635 hsa-miR-4650-3p hsa-miR-4659a-3p hsa-miR-4659b-3p hsa-miR-4753-3p hsa-miR-4761-3p hsa-miR-4762-3p
hsa-miR-4796-3p hsa-miR-493-3p hsa-miR-519d-3p hsa-miR-520a-3p hsa-miR-520b-3p hsa-miR-520c-3p hsa-miR-520d-3p hsa-miR-520e-3p hsa-miR-526b-3p hsa-miR-526b-5p hsa-miR-548ah-5p hsa-miR-552-5p hsa-miR-5584-3p hsa-miR-561-3p hsa-miR-5682 hsa-miR-585-5p hsa-miR-633 hsa-miR-6735-5p hsa-miR-6806-3p hsa-miR-6809-3p hsa-miR-6814-5p hsa-miR-6831-5p hsa-miR-6871-3p hsa-miR-6874-3p hsa-miR-6875-3p
hsa-miR-6879-5p hsa-miR-6882-5p hsa-miR-7156-5p hsa-miR-7157-5p hsa-miR-767-5p hsa-miR-7843-5p hsa-miR-93-5p

microRNA set: SH3GLB1
